Disease: autosomal dominant nonsyndromic hearing loss 9
Species: Homo sapiens
Database: GenCC gene-disease validity submissions
Identifier: MONDO:0011058

Genes (1):
- COCH (cochlin): strong (autosomal dominant, Labcorp Genetics (formerly Invitae)) PMID:251472 PMID:9806553
